# gonad

Organism: Homo sapiens
Source: Harmonizome dataset TISSUES Text-mining Tissue Protein Expression Evidence Scores
Set type: tissue
Association: protein-tissue associations from automated text-mining of biomedical literature
Measurement: association by text-mining

A reproductive gland (as an ovary or testis) that produces gametes. (BRENDA Tissue and Enzyme Source Ontology, BTO_0000534)

Genes (3613):
SRY HSD3B1 GNRH1 DMRT1 INSL3 STAR FSHR AR SHBG AMH SOX9 NR5A1 INHA TPM3 NR0B1 MAGEA3 FOXL2 LHCGR PIWIL1 MAGEA4 STRA8 MAGEA1 MAGEC1 ESR1 CYP17A1
AFP H1-6 LDHC HSD17B3 TF CTAG2 PRM1 TSPY1 DAZL HSD17B1P1 WT1 HSD17B6 GATA4 SSX1 PRL ESR2 GPX4 MSH6 POMC CTCFL GPX1 ZFY TSPY3 IGF1 TSPY10
CYP19A1 GPX5 SSX4 SSX4B CREM BAGE2 INS TNP2 ALPG DAZ2 DAZ1 ALPP ALPL DDX4 FST SOD2 AMHR2 CLDN11 XAGE1B NANOS2 RXFP2 GSTA2 TNP1 NR6A1 GSTA1
GSTA3 CAT ZBTB16 GSTA4 PRAME CLU CYP11A1 MAGEA10 RSPO1 DHH FGF9 SPA17 SYCP1 CLGN TEX101 FRY ACR PGK2 ADAM2 PDHA2 TSPAN16 FASLG PIWIL2 GDNF PRM2
BRDT SYCP3 OCLN ACP3 ZFPM2 TSSK2 SPAG9 GAGE12I EPPIN SPAM1 GNRHR TP53 GAGE1 NANOS3 GJA1 HSPA2 POU5F1 TGFB1 NXF2B NXF2 GFRA1 CALM2 PCNA CALM1 SOX8
CALM3 FSHB CT45A1 TSGA10 TESK1 DNTT ACE CYP2B6 DDX25 CDH2 RBMY1A1 CYP26B1 CASP3 KITLG RBP1 TSKS USP26 ODF1 NANOG CATSPER1 CREB1 HSPA4 SORD SOX3 POU5F1B
AKAP4 FIGLA MNX1 IL1A TAF7L GSR TJP1 H2AC20 USP9Y H2AC18 H2AC19 HPGDS CCNA1 IFT122 GLB1 DNMT3L SSX5 CTAGE1 PRND ISYNA1 HSD3B2 ACTG1 LUZP4 SPO11 AKAP3
LDHA ACRV1 NASP DNAJB6 RHO HSD11B2 JUN DECR1 TSSK6 MAGEC2 RNASEH2A ALB ACTB ADCYAP1 BAX DSPP G6PD TSPO DDX3Y NR5A2 CIMAP1A LHB MAMLD1 CTAG1B CYP11B2
ADCY2 CYP11B1 HSFY1 HSFY2 CABYR LHX9 SPAG4 LEP CATSPER2 SPATA4 CTSL CTCF SRD5A2 MAGEB2 ESPN MAGEA12 LIF TSSK4 PRKAR2B SAGE1 DNAH8 SSX3 CTAG1A ETV5 PASD1
VCL CDY1B DMRT2 MIXL1 CSAG3 CSAG2 AQP7 DNAH9 DNAJB13 DDX47 DNMT3B TEX14 TUBA1A ODF2 INSL6 LY6K SOHLH1 TXNDC2 BIRC8 ACSBG1 FOS NPS GHRH MLANA TSN
UBE2H MAGEA9B MAGEA9 CYP51A1 GHRL NECTIN2 AFDN FUT4 PFN3 RARS1 DDX19B CYB5A HLA-A CYTL1 CSN1S1 THOP1 PLG GNRH2 CRISP2 H3-3B H3-3A DMRT3 H4C3 H4C2 H4C1
H4C6 H4C5 H4C4 H4C12 H4C11 H4C9 H4C8 H4C15 H4C14 H4C13 H4C16 BNC1 FN1 SLC2A8 BANF2 CYP21A2 PGR HSD11B1 SPAG6 SRC NR4A1 KLHL2 BICD1 MAGEB1 ACRBP
H3-7 CATSPER3 MEIG1 TPM1 PIWIL4 CTNNB1 CMTM2 SPAG8 SMC1B DHRS9 SULT2A1 HORMAD1 CALB2 GGNBP1 ANK1 IL1B GSTM2 MSH4 MAGEA6 CATSPER4 COX7A2 ADGRA3 PFKFB3 OAZ3 KRT18
DBI PIAS2 ODF4 UBC RARA MAEL CDK16 CCT6B SPATA12 GAPDHS FGF2 FGF1 LYZL4 UTY DDHD1 PTGDS SOHLH2 CST4 DAZAP1 ATRX TRH CSTF2T CCNB3 TGFB3 PPP1CC
TSNAX AHR H2BC1 RXFP1 RNF4 CD46 PRLR CD4 GHSR TEX11 DDX53 NECTIN1 GPAT2 EPS8 ODC1 NUTM1 KISS1R HSF2 FABP9 HMGB2 RPS27A TPTE KLHL10 ZFX PGK1
AQP8 MECOM ACVR2A UBE2D2 ACTR3 DNAH14 DNAH12 PLCZ1 SEPTIN12 MGAM NID1 SLC39A8 PDILT H1-1 DYNC1H1 DNAH5 OSCP1 GPX3 SPATA19 RFX2 KLF10 SPAG5 SELENOS GDF9 TXNDC8
CDYL CMTM1 CDY2A ZP3 AKT1 CFTR TNF IZUMO1 FTL RHOXF2 TDRD1 GPRC6A SPEF2 SPATA17 UBB SPACA3 TCP10L RPL10L FGF4 RPL39L SMCP SNORA29 GTF2A1L CALR3 GAPDH
HLA-B MAN2A2 CDIPT GAGE12G TESMIN SEM1 LRRC52 LDHB ACBD3 NGF TBP CYLC2 CD9 SALL4 RPS4Y1 FTH1 RAD1 CST8 CYLC1 SLC25A31 SCARB1 STAG3 RPS4Y2 THRA AKR1C4
H1-0 PHTF1 LYZL6 LIPE ENO2 PDE11A TXN CDH1 RHBDD1 COA8 IGF2 PRKY CCIN TEKT5 ITGA6 GTSF1 STARD5 RAD51 KIFC1 PSAP BMP4 DBT KISS1 NPY CCDC110
H1-7 ALG11 SULT1E1 FDX1 NME5 LEPR GATA6 ATRN SOX5 CRH SOX17 RGPD5 RGPD6 MC2R FOXP2 AURKC TRERF1 DNMT1 SPINK2 ZAR1 ABCB1 PEBP1 SLC25A18 GPER1 H2BC26
H2BC18 H2BC9 H2BC5 SLCO6A1 SPZ1 NOTCH1 HEXA MC4R NUF2 PPARA CALCA PABPC1 CYP1A1 POR KNG1 INHBB PATE2 PFN4 DDX24 GAGE12F FXR2 CYP26A1 HSP90AA1 ABCG2 POLK
CETN1 DDX43 UTF1 SPANXA1 SPANXA2 DKKL1 AQP9 TES SPATA7 AKR1B1 NR3C1 LIPI DMC1 TAF7 POLL H2BC7 H2BC4 FMR1 INSR NR2C2 GH1 PMEL RBMXL2 NR2C1 PFKFB4
CCND2 DNMT3A ADCY10 REN USF1 GSTM5 SPEM1 TGIF2LX CTSV CREB3L4 FANK1 PFN2 CDY1 RSPH1 PDE8A ESX1 PARP1 DNM2 SP1 GSTM3 GARIN1A RHOXF1 GOT2 PKDREJ TCP10L3
SCP2 RFX4 STARD6 SLBP AVP HMOX2 UBE2B STS ZAN PGAM4 PPP1R7 TRPC3 IGSF1 CORT SRD5A1 CIRBP DICER1 INHBA FSTL3 KLK3 SUN5 TEKT2 ZFP42 HSPA4L HORMAD2
GNRHR2 TRPC6 CASP9 DYRK1A TBPL1 GNA11 ZNF91 GUSB HNF4A DND1 ABCA17P SOX2 SPG7 FTHL17 GHR ERV3-1 ART5 SHCBP1L MAGEA2 FTMT LRWD1 HSF2BP CT83 PKD2L1 SEMG1
PPIG RAD52 VIP PENK STK31 PLAAT1 MACROH2A1 STARD4 RIMKLB ADAMTS19 ACYP1 SPACA1 TCFL5 TRHR GNA15 PSMC3 CTTN HSD17B4 DNAJC5B CLDN3 ACYP2 SERPINA5 ANKRD7 KHDRBS3 CREBBP
SPATA18 SLC2A14 GNAS H2AB1 TRIM49 MAGEB4 PFN1 PIPSL PAGE5 ZNF185 PDHA1 H2BW1 PPM1B RFX1 NOS3 TERT DSCR8 RGS22 ADAM29 ADAM21 PSMC3IP DMRTA2 KHDRBS1 ELL3 DYNLT4
SULT6B1 ARMC3 TEKT4 RLN3 UBXN8 MC1R TCEA2 MCM8 CSTF2 PHKG2 PRNT NXF3 DEPDC1 H1-2 ADAD1 GDF3 CD99 UBL4B FAM9C CIB4 DPPA3 SLC10A6 ZNF165 GUCY2C NPR1
HSPD1 PRSS50 IQCH CDK4 TEX19 PTH USF2 UGT1A3 STK11 RBMY1B TRIP4 SOX6 PPP1R42 CCDC83 TPM4 NDRG3 DHDDS MYBL1 CTU2 NIM1K MSH5 KIF3B CFAP91 UBA1 CBLL2
LGALS4 ERG28 H1-9P PAPOLB TSPYL2 KLK13 NRDC HSPH1 SLC2A12 MAGED1 OIP5 BCL6B IGFBP3 BBOX1 AMPH H2AB2 PATE4 TRIM17 SERPINB6 HUS1B VCY VCY1B MTA1 ACHE VSIG1
KIF3A CDK1 PKD2L2 CSAG1 TESK2 ATP6V0A2 ADAM32 SEC31B FSCN1 ACTL8 RBMXL1 KDM5D TYR HIPK3 RBM11 HSPA8 RARG UBXN6 CASP8 CDKN1B HRAS ARSA UGT1A10 CCND1 MYCLP1
HNRNPDL PBK TCF21 DNAJB1 CTSD UGT1A7 EGFR EXO1 TAF11 H3C13 H3C14 H3C15 NOBOX ALKBH7 AKAP11 MIF4GD ACTL7B FURIN ABCC12 RACGAP1 UGT1A5 XRRA1 AKR1A1 SST DES
TSHB ZKSCAN7 SMC6 TFAP2C DYNLT1 BMP8B STAU1 GTF2B PTCH2 H2AX AIRE CCDC91 UBQLN3 UGT1A1 TAF10 PDE5A SLC2A7 ERBB2 EPB41L2 NANOS1 UGT1A9 CAPN13 FOXM1 ATP1A4 IFT46
RBM44 PPP1CA LYZL1 CDC42 AQP1 KATNAL1 UGT1A8 ELOVL2 HSF1 IFT74 UGT1A4 TRA2B VCX ADAM18 KLK9 JAM3 NT5E DDO ZIM3 HK1 POLM MAGEA8 GATA2 ART1 SUMO1
NR1H4 SPATA1 VCX2 ZNF202 FANCL FBXO39 BMP8A CDK2 PLK4 ACP4 CMTM3 TRIM27 SHH YES1 TCP10L2 SPATA6 LGR4 PLAC1 PHF7 ABHD1 EIF1AY TYRO3 PRR20C PRR20E SEPTIN5
SPESP1 FGF8 RNF6 CYP1B1 NPAP1 SOX10 SLC11A1 SMOC1 KLK1 VCX3B TEKT1 PARG ZNF474 RANBP17 SLC17A5 LATS1 SMC3 MEI1 WIPF3 FABP12 MC3R ADAM20 PLPPR5 TESC TH
PKIA ZNF174 PTEN TSPYL4 TUBA4A HEMGN RALGPS2 UCHL3 CDKN2D AP2A1 RPL39 VPS45 PROK1 CADM1 PXT1 NDN KIT VCX3A GP2 MAS1 RAD9B NECTIN3 SPATC1 PTER CLK3
AMD1 MYB PIAS1 DUSP15 NINL ABRA ARL4A PLAT SMAD2 NME2 GLIPR1L1 HNRNPC NEK1 PPP3R2 IGSF11 IFT52 SLC35A2 PLEK PDGFRA EPHA10 GRTP1 DPPA2 IFT27 ZPBP EPB41L4A
SSX2IP CEP55 SLC2A5 CANX TRIM60 BMP15 SPATA22 GAL3ST1 PRKN H2AZ2 HLA-C SMAD4 MLH3 NCOA2 TDRD12 TCP11 CCNB1 GOT1 MARCHF11 CNTLN OAZ1 CECR2 LANCL1 NPPA GJB5
CKLF PPARG BCL2 LGALS1 MAP3K1 YBX1 GGN H2AC8 H2AC4 PTHLH EMX2 HUWE1 ODAD2 TOMM34 FAAH ETV4 HASPIN RET TGIF2LY ERCC4 TGIF2 NAA10 DNALI1 ILF2 SAP18
MGAT5B GJB6 USP9X ETV2 ART3 BRD4 CDK5 PTTG1 BASP1 ANXA5 TJP2 PLAU CMTM4 PTCH1 PRR20A PNMA2 PDE4A MTFR1 ABCC1 CCDC68 NLRP5 NPAS4 RBP2 SOX15 HYDIN
KCNMB3 GOLGA3 BIRC5 POLI AKR1C1 NCAM1 MAST4 HTN3 SLC16A4 UBA6 NEK3 ACTL7A MGAT5 ANLN SPAG16 MAGEB3 PTGS2 ANOS1 THY1 CDKL1 PDGFB CDH24 SLC9B1 DNAJB14 FMR1NB
KDM3A LGALS7 PRDM9 SLCO4C1 MPHOSPH6 HYAL4 TSSK3 H1-5 SH3GL3 SYCP2 ZGLP1 PDGFRB ADAM7 PRDX6 MCF2 ETNK2 POTEF LOXL3 OVOL1 NME1-NME2 XKRX ILF3 APAF1 BCL2L1 PPP1R11
H2AC14 H2AC7 H2AC12 H2AJ DNAJB8 UBE2A ID4 TAC1 PRSS55 TMPRSS12 LANCL2 PSME4 TEX12 MACROH2A2 SSX6P TSSK1B MBD3L1 TEX13B MAK CATSPERG TTR NR2F2 SLC16A3 EHD1 SDF4
H2AC17 FOXR1 HSPB9 CCNY DIO2 H2AC11 CP NEK2 CYP2R1 SPATA2 DYNLT2B SPANXN1 KLF4 RNFT1 SPANXN3 PAGE2B DNAAF3 PLEKHJ1 CAPN11 TRIM24 MC5R MLH1 SLC6A7 SYCE1L BNC2
AKR1C3 IL6 SHKBP1 ABCA5 TPTE2 TGFB2 ZBTB32 CNOT8 ROS1 ACSBG2 UTP14A ITGB1 XPO7 MDM2 SCMH1 ZMPSTE24 TDRD7 MSH2 DYRK4 GTF2H2 DISP3 TPD52L3 PURG SLC26A8 AMZ1
AMZ2 COQ3 GSC2 RAD17 SLC43A1 SMARCA1 DUSP13B ZFYVE9 ZYX CALR SMARCA4 CAST FGFR3 COASY GCG TRIM26 CCNA2 BRD3 PDE4D LYAR TSNAXIP1 PWWP2A PRKG1 SYP WDR20
LDLR SSX8P GPA33 SPOPL SMARCA2 PREP FXR1 ASZ1 SLC2A1 ANKRD30A PFKM M6PR DCAF12L1 TDRP MYO3B CYP2E1 CSNK2B MTREX TSACC POTED POTEB MIR3118-1 PRKAR1A CDADC1 CATIP
LRRC42 FADS2 FEM1B FLACC1 ACTRT3 FGFR2 CHGA PRSS21 COL9A3 COG3 ABCD1 RHCG MBD3L2 PDYN IDH2 CD44 MGST1 LEMD1 YBX2 KIF18A ZNF222 GSTM4 DHCR7 SERPINB1 CDK20
IPO5 HOXA1 TSRM TRAPPC3 SPINK8 CCT6A THAP4 TXNRD1 INTS6L NUDCD1 GLUD2 ABCB9 APOE RDH14 WBP2NL BRCA1 DAB2 DNAJA2 PRKAG1 PDE1A WNT2 RAD51AP2 CT55 PCDHA3 AGT
GLIPR1 ARSH IGF2R JUP PDE10A PFKFB2 FDXR OSBP OR1J2 HMOX1 CDK14 GPHB5 NOSTRIN PLA2G1B FNDC3A IFT20 AGO1 PRMT5 MOV10L1 EEF1A1 PKD1L1 NR3C2 PPP2R5D ZNF461 PYROXD1
HOXA4 RBMY1J UBP1 IFITM2 NPAT BMP2 DUX4L8 FATE1 RNF133 MICAL2 PRSS42P FIGNL1 CD79A HSP90AB1 TTC17 AXL MMP2 CDK18 GLUD1 CBX2 TIMP2 STRBP CDKN2C B3GAT2 AGRP
RALA KLK10 TMBIM6 SCFD1 ELOA2 GK2 PSG9 MEN1 TRIM66 HIPK1 TDRD5 PMP2 LRRC34 CCDC7 PFKFB1 CIMAP2 PRSS45P CCER1 RARB WNT2B ESCO2 AZIN1 SLC39A14 CAMK4 MAST3
MAP3K4 ESRRB RHOBTB3 LAP3 ADCY7 BRCA2 BPTF CRABP2 NEXN ASF1B CPEB1 ID2 RBMX GPX6 ERCC1 CT45A2 CT45A3 CATSPERB KAT7 XPNPEP1 COL4A1 PHTF2 TTK HSD17B2 APEX1
MDH1 PALLD CD34 LRRC55 GSN CDKN1C SPANXN2 DNAJA1 HERC4 TMEM225 RNF151 SPATA25 ZNF449 CD55 SPMIP8 PRNP RPL8 JAK2 LHX1 LIPA SYCE1 GPX8 OXCT2 STK4 KTN1
CFAP65 PKD1 PATE3 LRP8 DPPA5 SLC25A41 BSG DUX4L6 WDR77 DCTN1 CRHR1 GBA2 SLC35F1 LPA HOXA5 C2CD4D WHR1 ACVR1B CFAP97 SULT2B1 MET BMPR1A MYO6 UBL4A IL17D
STMN1 GAL IZUMO4 MS4A5 MAPK1 DYDC1 TEX13A HDGF CD81 WNT3A TBL2 WNT6 PRSS37 MTFR2 MAPK8 ANKRD20A1 RAC1 PTPA MDH2 TICAM2 RPL24 PKD2 TUBD1 CDK11A NDUFV1
REL LIPJ RAD21 SH3GL2 EGR4 TMEM95 PABPC5 NXF1 IRX3 PLAAT5 TAS2R16 CDKN2A DUSP18 DUSP21 ZNF44 TSPYL5 LRP2 DYNC2H1 MEA1 PRKD3 ITPRID2 RBM7 SLC11A2 CPA5 MGARP
ALKBH4 CLMP PROS1 AQP11 SLC14A1 SMARCE1 HEXD CASR RXRA B2M CDK17 CDYL2 ZNF99 CST3 MYCBP FAM9B RAP2C TMOD4 BTG4 KIFAP3 RRAS PRPF38A UBE2S HELLS PIP5K1A
PROKR2 PER2 SPMIP9 TEX35 OOSP2 FEN1 DPAGT1 PPARD GLIPR1L2 NDRG2 ADCY9 PRDM2 RNF43 CHST3 AURKB LGALS3 CLDN6 IZUMO2 TUBGCP3 CPE MTM1 GGT1 SPACA4 RAD18 CAGE1
UBQLNL BRD2 ACVR2B DDX3X DPPA4 GJB3 TAF1L MARK2 IZUMO3 PSMA8 SGSM1 HOXA10 HPX ZNF112 CHRFAM7A ADRB2 TXNRD2 INCA1 THBD PUM2 SPAG1 SMAD5 SNRK CCT5 GPX2
SCRN1 MIA2 G6PC1 USP25 DHRS4 IGF1R EEF1A1P6 EGR1 ARHGAP20 GGPS1 LYZL2 DCDC1 CYP3A4 SERPINB3 NRTN EPHX1 SCARA5 TMPRSS9 PLCD1 ZMYND15 PBX4 ODAD1 F11R HDAC9 AKAP1
C1QBP SOX30 ARSF XPA ADCY4 HMGA1 EIF5A MORF4 PYGL CHODL RAI14 APOA1 KLK4 TMEM209 EP300 GGNBP2 MIER1 OTUB1 SRD5A3 MARCHF10 PROK2 GFAP PYCARD SLC9A3 SELENOW
USP29 NGFR KCNMB4 XAGE2 GJD3 ABHD3 NMRK1 SCUBE1 FLT1 BDP1 NDUFAB1 GLI1 HSD11B1L XKR3 CXorf66 HIF1A SLC2A6 BGLAP POLH TGFBR2 EDNRA MEX3D DTL SUMO2 RIMKLA
MAP2 PRP4K HTT CTNNA1 GSS TAF8 LIG3 GIGYF1 POMT1 CNTROB FADS1 WDR13 VPS54 MPIG6B RNH1 C14orf93 GTF2A2 ZBTB44 TEX261 MTG1 LYZ XPC CELF6 IRX6 TLK1
LAMC3 LIFR SPATA8 LIG1 KLC3 SERPINA4 PRSS53 RPL3L COMMD4 CNR1 EMB DRC4 CNGA1 CTSS KIF20B PTGES HNF1B SLC25A27 UIMC1 AKR1B10 CSNK1G1 PDE7A SOWAHC FAM9A SDR39U1
SPEF1 GIGYF2 RUNX1T1 LRPAP1 FGF17 ZNF214 CIB1 MAGEB18 ETAA1 MYC PMCH CRIPTO FDFT1 PTPN13 CCND3 NOX5 PYGB SEC13 VDR ZCCHC9 KDM5C PADI6 ZNF106 CYP27B1 TLR1
DPY30 FUOM SPATA33 SLC10A2 KLK6 MAGEF1 SLC16A7 MAGEB16 MAP4 ZNF479 B3GNT8 ADM TM2D1 RXFP4 CCNL2 CUL3 GRK4 ZNF354A PSMG1 TPGS1 PYGM PNMA1 ZNF331 PKM IFT140
BOK SCGB1D1 GDPD4 GH2 C1QTNF9B KRAS TUBA8 RAC3 LRP1B INSL4 ZP2 KNL1 SNTN ARGFX C1QTNF8 HMGB3 SPANXD LEPROT LIMK2 NMUR2 ENO4 RECQL SLC25A17 PLA2G2C MAPK3
PAQR7 WDR25 AKR1C2 B4GALT6 TATDN2 LAMB2 CNNM4 FKBP6 SKP1 NEUROG3 LOX TPM2 FOSL1 SPATA20 DLL1 CITED2 UNG LRRC70 ADCY5 PHC1 CDKN1A SDF2L1 KLK5 RPS4X HLA-F
GPHA2 HCG4P11 CALCRL PRPS2 CFAP20 KIF27 CETN2 MRE11 SERPINA6 MNS1 MAPT SUCO HJURP ENKUR PRTN3 MORC4 SLF1 DIRC1 SPDYA GAS6 SYT16 TSPAN1 PELI2 RACK1 ZNF184
ACE2 TRAPPC8 LBX2 ATG13 ZNF653 YTHDF2 MAP4K5 FHL5 NR1I3 RNF217 RPL22L1 TMSB4X UBE2K INSL5 ALDH3B1 KLHL8 CSNK1G2 CDH18 PIDD1 RPS29 PRDX1 CLOCK EPB41 MGAT4C CETN3
ALDH1A2 SLC37A1 ICMT ZHX2 SLC1A7 NMS YY1 NDUFV1-DT ZNF517 ZNF250 NLRP9 ZNF629 ZNF763 ZNF501 DNM3 SPATA3 GOLGA6B GOLGA6A ZNF101 HSD17B1 ADCY1 HSPA5 CCNK WEE2 LIMK1
KIFBP TTC29 DIAPH2 LAYN GM2A ZNF569 PTDSS2 ADCY3 PAPSS1 LETM2 SEC31A CASK CNOT9 IPO11 MEX3B SPAG11B RNF32-DT ANPEP OSBP2 SCML2 GDPD5 ZFP37 ATP8A2 GNPDA1 GPHRB
PRSS1 ZNF8 ZNF552 ZNF135 HNRNPF RAD51AP1 MN1 NT5C1B SYPL1 ZP1 CRYBG2 LKAAEAR1 PNMA3 PSPC1 RNF38 PPP1R14D GOLPH3 NTS PNCK PRB1 UGT2B17 NUDT4 LY6E CCT8 CRAT
CLDN7 KIF2C ATP2B4 KIF17 WNT11 GLIS1 MIR1244-1 H6PD FZD2 PRPS1 HSD17B12 DYNC1LI2 IMMT CRY1 ACSL6 TAF4 ACT LSM12 KNCN UAP1 TGFBR3 TCF3 MPP7 MMEL1 MAGEC3
XRCC1 CXADR GFER GPI HSDL1 KLHDC3 TGFBR1 HDAC3 NCOA1 PARD6A SPINT2 DNAI1 CEL KRT8 PLOD1 NKD1 GNG13 IHH MSN GTF2A1 PSMF1 QTMAN IFT172 SUMO3 BEST1
LAMP2 FAM107A ZBTB7C RNASE1 KRT7 TP53TG3 RLN1 MBOAT2 ADM2 TUBA1C RTP3 AMT HSPA1L PKLR PEX13 PGF LAMA1 LRRC26 GPHRA CGB3 ZNF264 UBE2J2 URAD MRTO4 PNPLA6
UCHL5 PRC1 RAB15 CGB8 WNT8B RNPEP CLEC10A SPIN1 AP1AR ALDH1A1 APPL1 HES3 LIPN ST8SIA3 NUP62 PCTP DRC9 NUMBL TCF4 ESRRA ATM APOD GPAT4 GMFB PXN
ADIPOR2 SGMS2 CDKL5 DHRS11 ULK1 PGLYRP1 CRHR2 CCT4 TXNRD3 NBEAL1 UACA RBMS2 TMEM190 GPX7 SERPINB8 PTPN3 DCAF12 SEPTIN2 PPP1R14A CDC25A SP3 ZNF436 ITGA5 SMC4 POMT2
MMP28 MYO7A EDN1 RNF148 CDH3 TDRD6 SPRYD4 TMSB4Y SAR1A NAXE PAPPA PROCA1 ZNF205 ABCC5 RNF17 PRSS8 DRC2 GLT6D1 LYG2 GSTP1 ELMO1 SLC29A1 NUDT1 PTBP2 OTOP3
FAM53B PRLH MKI67 ING3 NUDT9 TSPO2 PPM1G LYPD4 OTOP2 ELSPBP1 EED CLK1 NEK10 TPPP2 TAF5L MDFIC WNT9B ZNF470 SURF2 GALNT3 AANAT STAT3 CD63 CSNK2A2 SAG
FKBP4 KIF7 SMUG1 PPP1CB USP8 FBXO47 LAMB1 HOXA9 ZNF252P CSAD MPP1 CDC50CP ADAMTS16 JDP2 NYX CRY2 SLC13A4 DIABLO SLC9A5 SEMG2 SLC5A7 TIA1 AHRR WBP4 RETREG1
DDIT3 INPP5A EQTN NLRP13 SUSD4 BRS3 GRB2 DYRK3 RSRP1 RPS6 OR2W3 GINS4 GMCL1 CSTF3 SNRPN HSD17B8 SPARC DOHH TBC1D3 PATZ1 TBC1D3F DNAJB12 KLHL5 CLEC3A SDHA
CFLAR BBS2 MGP RAB8A SEH1L USP50 DSG2 CXCL12 SCLY SLC14A2 TMEM184A DYNC2I2 MTMR2 RESF1 GPR31 CCDC62 SGSM2 RGN ASB4 ACSL4 DUSP3 PRDX4 TMEM11 BCL6 SLC29A2
ACD ETS1 LRAT MAPK14 ASB17 CDK2AP1 CRISP1 HEXB ALKBH8 PTBP1 ABCA1 ENTPD6 STT3A ECE1 GDF11 ADCY8 WNT5A SLC60A1 AQP3 IGFBP2 CABLES1 ZNF445 VLDLR NPTX2 SRSF4
DDX6 PPP1R2 ELOA F3 LMNTD1 SLK QRSL1 KANK1 SH3GL1 PABPN1L DTD1 RB1 DNAJB4 ZP4 CHTF8 CDK19 HMGCR MSMB GSTZ1 REC8 BANF1 STON1-GTF2A1L SAFB GALNT10 LPCAT4
SLC2A2 RANBP2 ACVR1 UBE2Z PROC FOXJ1 BMP7 FABP5 ECEL1 HCRTR1 EZH2 PLK1 ATF1 CSH2 GSTM1 GALNT12 GPC1 SMC5 RAB13 PLIN2 MACO1 ELMOD1 TRIM69 F8 MPZL2
MRPL37 NAPEPLD PDP2 ETS2 ATP8B3 NES OR10A4 NPPC CMTM6 ZMYND19 VEGFA RFPL4A NEK4 GRIP1 RPL36AL ADCY6 ICAM1 WNT8A GNPAT TULP2 LIPM SERPINB12 HFM1 THOC7 HNRNPA2B1
ZNF251 ZNF34 FAM50A FNBP1 DUSP22 CLEC2B NODAL FZD1 CYB561A3 CFAP52 GSTA5 PITX2 EIF2AK3 TRIM28 RAB8B ZNRF4 IGLV2-11 TBXT NOL6 PRDM1 FRA10AC1 ERMP1 KDELR3 NDRG1 FAM107B
PIP5KL1 CAMK1 TONSL SDAD1 GMFG U2AF1 APOBEC2 CASP6 TM6SF2 PFKL LIG4 RUNDC3B NUP205 USP2 FAM8A1 LRATD1 UXT THRB CBLN4 TG DEFB106A CTNND1 PDE4DIP FSIP1 TAF5
GPD2 ADAMTS12 MAFB SART1 FLOT1 VKORC1L1 NICN1 TNFRSF1A DOCK1 PEG3 ZFPM1 IFT57 MKRN1 ME3 RNF32 NMU CLCC1 FYN HAND2 NR0B2 CD68 UBTF CEP131 SH3KBP1 EEA1
AURKA NTSR1 HLA-G WWOX SNRPB2 GPATCH2 INPP1 CHRNA4 KLKP1 ZNF200 TOP1 CTSA DCTN5 COX10 ALKBH5 TMEM50B HHIPL2 P2RY2 XRCC6 KRTAP9-3 OR4N4 XIAP CRK SLCO1B3 LIPK
NRF1 ADAM15 PPP4R2 KCNK18 TIMM22 MKX SLC9C1 CERS3 RNASE8 ADAM30 SUPV3L1 REV3L SLCO1C1 SSTR2 NUCB1 TTC12 SNRNP70 SPAG17 ESYT3 HOXB1 MEOX1 CRABP1 ASCL1 NEUROD2 MEF2C
GLI2 PAGR1 MYOD1 NEUROD1 PINX1 FAM177A1 NKX2-5 NIF3L1 WNT1 PAX3 NEUROG1 HOXD4 ZFP57 DVL3 POU3F2 MORN1 HOXB2 HOXB5 REST TAF1A ZFHX3 GPAA1 PRDM12 ZNF536 SEC61A1
TAF1C AXIN1 KPNA3 MYH6 NR2F1 GLRA3 SNW1 PEBP4 CBX5 RXRB MYOG FOXC1 ACTL6A AJUBA ZNF451 RGS8 OSBPL7 MEF2A NRIP1 ATP8A1 ASB5 WNT5B MSX1 NCOA3 NEUROG2
CELF2 PAX6 MYEF2 DVL2 ELF3 CBX3 BCO2 RNF10 CTDSP1 CTNNA2 MAZ TFIP11 CDK12 RETSAT LYRM1 EVX2 PREPL FOXQ1 DVL1 CCT3 BICC1 ST3GAL6 CAVIN3 PSEN1 MTF2
EYA2 G3BP1 TEAD4 JUND ADAM23 FABP3 PCGF1 DIXDC1 OTX2 SSBP3 IGF2BP1 POU3F3 FRS3 NR2F6 GBX2 ST8SIA4 ID1 CD82 COPS2 NOG E2F5 TIMM50 CDX1 ELAVL2 SRF
OSBPL3 ST6GALNAC3 PBX1 LAMP1 ZHX1 ULK2 DOCK4 BOP1 BAP1 ASXL1 DUOXA1 KDM6B ACTN1 ULK3 ELAVL4 ADNP WNT3 CYFIP1 GLRA1 LMNA MYF5 TJP3 GTF2I NR1D2 PHF8
ATCAY CD53 PLEKHM3 ILKAP SMN2 USP44 TBX5 EPHB1 SERPINH1 ADAM28 TNNT2 CLIC6 TLE3 HOXA3 LRRC4 CHKA FOXA2 TAB1 CDK13 MXD1 FOXA1 MEIS1 CLDN15 GRIN2A E4F1
MUC21 DAAM1 PDLIM4 YAP1 CD37 ELP3 GRIN1 ACTC1 FUBP1 SHROOM3 HHLA1 DYNC1I2 HES5 SALL2 ZNF699 MEF2D FRMD7 SIX1 SUZ12 RBBP6 ZBTB14 MLLT3 HOXB6 TAGLN CYP26C1
TAL2 CEND1 KLF13 IRF2 PRPF19 MYRF MSX2 CER1 TACC1 FOLR1 JADE1 PLA2G2F YWHAE DRD2 ELP2 HSPA14 SMAD6 MYLK2 SH3RF1 EMP3 MMP10 MAPK4 GTF2F1 DKK3 GTF2IRD1
CADM3 LYPD1 CCR5 CDK9 TOB1 LIN9 RANBP1 AFF1 PIGT BSX PBX3 WAC RDH10 APBB1 SOX1 SCAMP5 GPR176 JUNB ST18 PBX2 OSTM1 TCOF1 PAQR6 PGM2 SNRNP200
LRP5 GJB2 MLNR MCFD2 FKBP7 FKBP9 SYVN1 GRIK2 TNNI3 CELSR2 FOXC2 TP53BP2 HOXB13 EPHA6 LMAN1 ORAI3 NUDT21 MDK ABTB1 PAQR5 CHRNA2 AVPR2 PCSK9 MAP3K7 RDX
ABCB4 DOT1L BDKRB2 NEFH SCAMP2 CACTIN GALNT1 EWSR1 NPM1 STEAP1 B4GALNT1 CFB FGF5 CUX2 GNAI2 UNC5C SETX SLC9A7 SCAMP1 UBE2L3 FKBP3 PAX7 KDM5A PCSK6 MT1M
INPP5B CLDN5 DTNB GPAM MMP24 ID3 SOX13 WNT7A GAS2 HSPA9 CDC34 PAX4 DENR ANXA11 MAP4K4 FBXO11 RHAG ADAMTS20 NELL2 NSG2 LEF1 BNIP2 EPO TRPV4 TMOD3
RBPJ MAP3K12 EMP1 GDAP1 DLX6 FNDC5 SRSF3 CAVIN2 SORBS3 NBR1 ORAI1 FOSB EIF3C ERICH1 PCDHB3 PRICKLE4 CREB3L3 E2F6 GLI3 ENTPD3 ABCB8 UBE4A MEG3 CHRNB2 HDX
GRIA2 UPF2 UBE2J1 IP6K3 MADD PIM3 CHPF TRPV1 NLE1 TDG APRT GRIK1 PODXL SOX11 ARID1A SDHAF2 THBS4 GAS1 MS4A3 TAS2R38 PSMB2 NIPBL TMX1 FERMT2 STX6
BAD PRPH2 BCL2L14 SPTB PDHX RPS2 PVR UPK1B KLF9 NKX3-1 UTS2R CHAT FZD8 HNMT RAD54L2 EFNB1 BMPER CLEC11A B4GALT1 TAGLN2 SYNJ2 PTPRA HOXC8 MAX NRAS
TRAM1 FKBP10 PMAIP1 OPRM1 TLN1 RNASE10 SPTLC3 POFUT1 SEPTIN3 NPBWR2 MMP16 HOXB3 KMT2B GCFC2 GRIN2B TMPO GRB7 ENGASE TUBB CDSN XPO4 E2F4 E2F3 MIF ASPN
FGF10 SLC25A3 PCDHA1 CLDN1 VEZT CXCL9 PAXIP1 MIR145 POLR3D CAMK2N1 CNOT7 ARMCX2 GATA5 SFTPC GLP1R PCYT1B TIE1 ADAR PIM2 RHOA DGCR8 ZFYVE1 TIMM17A FMN2 PSMD9
PRH2 ABL1 DROSHA SLC29A3 CD151 TIAL1 RGS19 GABPB1 ENTPD5 PPCDC CCL4 NCSTN SERPINB11 LMLN GAP43 HNRNPL SLC39A6 PPP1R3C PRH1 WNT10A RPS25 ZNF423 NGLY1 SMARCC1 SRCIN1
TRPM3 SERPINE1 SLC30A1 MECP2 RXRG UPK1A RAE1 HRH1 TENT4A MAGEE1 KHK CDK6 STRA6 RBBP5 SLC22A4 CDH6 EZR GCNT1 MFAP5 AMN PCGF2 HOXB9 NEFM EPHB2 HDAC4
DPP6 SCIN PGAM2 DCTN2 TMOD1 MYO7B CXCR1 ARID4B SUFU DLX5 IFT25 CHRM4 TACR1 GREB1 TSPAN8 TEAD2 AARD TOMM40 PKNOX1 CMC2 SEPTIN10 HPRT1 MT1G KLF12 CELSR1
SFPQ IFT81 CREBL2 MAP7 TFAP2B GPR39 MESP1 PSMA5 ZDHHC3 LEFTY2 CRYZ CAPZA3 CD1E MTIF2 WSB2 EOMES ATP5F1E NUP54 ADGRL4 CWC15 HHIP ZC3H12D STRADB VILL PKP2
JAM2 SLC28A1 PLAAT3 BBS7 IKZF3 APH1A BACH2 TSC22D3 HOOK2 HOXA13 STIM1 UBE2D3 CSTL1 RBBP9 SLC4A1 SLC28A2 CHIA COL4A6 HAND1 RPL41 SLC37A4 WDR5 HSPE1 GRAMD1B ADA2
ATP4A TROAP TMPRSS11D FBLN2 POLR2A COPA ERH ZNF143 CADM4 PLET1 LONP1 ITM2C CEP135 EIF4B SFMBT2 SH2D3A SLC12A5 MESD CNBP EDF1 MKLN1 UTP3 WAS DSP MTSS1
FGFR1 STAM SET GCNT2 ATP1A1 HTR3A IFT88 CHKB KCNE2 RNF8 IFI30 ETFA GRAP2 MTA2 IFT80 PTPN23 SLC6A2 VAV3 SKAP1 PSMD14 DSC2 HSPB7 TAF1 HOXD11 NPL
UPK2 LIM2 VIPR1 EXOC6 LAX1 CEBPB LMNB1 PARP3 OVGP1 PAF1 LPO FOXH1 EVX1 SDC3 GADD45A RBM15 CENPV PIK3C3 TRAPPC10 SLC46A1 BCL2L2 XPO1 SRSF10 RNF2 PDS5B
GALK1 PDCD4 LMBR1 SCTR MUC7 B4GALT3 B4GALT2 ASH2L ANXA9 CHML FLRT3 SORBS1 CPD MAPK7 ST6GAL1 BDKRB1 CLTB LPIN3 CYTIP KRT84 ENTPD8 STIL CDK5RAP2 SETD1A PCDH9
XG DUSP12 FOXA3 KRT6A ALYREF KIF11 HAVCR2 AK1 RTN1 SNHG12 ZNF85 USP14 GADD45G LTB4R STK17A PCYT1A ARHGEF25 IRF1 NCOA6 CD59 UPK3A DPYSL2 ALPI PSMD4 BUB1
PGAM1 HDAC1 SLC6A4 HRH4 TNFRSF8 SYNE1 ENTPD1 HSFX2 HSFX1 SLC1A6 HIRA SLC7A2 PTPN9 STK10 PRPF3 CHTF18 PALS1 SYNE3 BPGM CDC37 TAC3 IL31RA CPT1C TNFRSF19 HSD17B10
GRIA3 HOXD8 MLN GPR15 ERCC6 SORT1 DRD4 HOXD13 MGAT1 OPLAH SETD7 CFI ARFRP1 FBXO43 SLC75A1 CD38 PTAFR BMF RPL4 PEX5 RPL7 CDC20 MARVELD2 NAA15 GZMK
H1-10 DSC3 HAUS3 CDC25B SERPINF2 SEBOX KIF5A KIF4A APEH RBM4 ZNF2 SLC39A5 MESP2 DUSP8 POPDC1 HRH2 ZFR MYH11 POU2AF1 SPTLC2 LRP6 DACT1 TACSTD2 CTRB2 MCOLN1
GIP BMPR2 LTB PRSS58 STAT5B CAND2 NONO NR2E1 MUTYH PHGDH CLPS TRAC EN2 TNFSF10 NDUFB9 MYO10 MYH9 ARX CTRB1 ENPP2 S100A10 CD248 FBXL15 NPEPPS SNX9
TRIM33 NOS2 LILRP1 SLC7A6 C5AR1 EHD4 DCN SLC7A1 TNFRSF14 PTGFR TBX6 CAD TLE4 HSD17B14 SLC7A7 S100A4 OSTF1 RIMS1 IGFBP5 RAB12 CMKLR1 RMDN3 RAB5A PCSK1 TLE5
TLR6 VCP RREB1 DKC1 GPC6 FOXI1 MYCL SFRP4 CLDN12 NDUFB11 CR1 HDC KPNA2 MARCKS RBX1 TPI1 RESP18 BST1 AKAP17A EBI3 LY75 RBM3 GPC5 ELANE KIF23
CD47 HOXD10 PHB1 SFRP5 PIP5K1C SYT2 SAT1 TNC ISOC1 FCGR3A PSMB9 MLXIPL IFNA2 RAN ANKK1 FCGR1A PSMB8 BCAN ROM1 IFNA21 SERPINB2 FGF19 HNRNPH1 KIF2A FTCD
RPS16 METAP1 VPREB1 TRPM1 SMO VEGFC RHOD EVL ARPC3 SLC6A11 BOLL STARD13 RAMP2 RARRES2 ASPM JPT1 SKI ENO1 ZNF253 IFNA17 DSCAM NCS1 UCK1 ILK UCKL1
BMP6 SFTPA1 SERPINE2 RAB4A JAML BIRC3 LAMC2 TRAF2 CDH23 CAPN1 TBXA2R BMPR1B CMKLR2 UCK2 STAT2 CD69 ASB1 MRS2 GALNS LAMC1 RERE ARHGAP35 SLC25A19 PSMB5 TAP1
PCDH8 MRFAP1 BMP5 UVRAG WASH7P NXN COX6B2 CD48 IL1RN WASHC1 CFDP1 DAG1 FOSL2 NOTUM FUCA1 TOPBP1 WASH6P MYCT1 CLIP1 PANX3 MUC2 AQP10 CCL2 GPC4 FBLL1
KCNQ1 ISL1 STARD7 FKBP2 ACOT2 MXD4 TRNAU1AP CBL PON2 HECA SIAH2 MARCKSL1 PDE1B IL18BP PIGA SCRT1 PON3 KHSRP FZD10 PI16 PSMB1 CTNND2 SMN1 RCAN1 SLC22A16
STRN STX11 MAML2 SMARCA5 SYNE2 CUX1 IRF7 KAT2B MARCHF7 MXI1 CDC6 LPCAT3 PEG10 CSF2 P2RX2 GNA12 GNA13 RHOB INA STIP1 ENG ACTR2 FLT4 SRGN DNASE1
ABCB6 PDE4B SCGB1A1 GAD1 SPMAP2 NFIB IMPDH1 EML1 BCAP31 MACF1 EPHA2 FBLN1 RELA MYH10 ADGRB1 CTBP2 AIFM1 NFIA FBP1 HOXB7 ARNT2 MAPK11 DUOX1 MAPK10 OXTR
CELSR3 HAS2 GRIN3A TRADD RCOR1 PATJ RAPGEF6 PHB2 CEACAM6 IRS4 MIEN1 GABARAP IL6ST LTA4H PPIA MRGBP RND3 SNAP91 CENPB SRRM1 CACNA1B ECE2 RNF112 SGCE SELENOT
PSCA NUP214 PDE1C IL7 GANC CELF1 SLPI TRIP10 CPB1 VEZF1 DLK1 CDR1 VSX2 DEXI PAK2 F2RL1 MT1H GOLM1 BMAL1 PAEP MMP11 MXD3 SQLE ITIH5 CRYAA
SIN3A LTA CUL1 METAP2 GRIA4 CKAP2 STK17B ERBB4 IRF3 NFIC SIRT7 VGLL3 NFIX CPT1A HIF3A FCGR1BP SIAH1 HES6 PROM1 ASCL2 RAPGEF4 ASNS CYB5R1 NBPF1 STX3
MARK3 EPOR RIPK4 RHBG CUBN LTF COX5A S100A8 JMJD6 SLC22A5 SIK1 SORL1 SIX5 MED1 PERP ANXA2 CDR2 TST CLCN3 IL2RA CSF2RA TUSC3 TLE1 MRAP EFNA2
GUCY1A1 ACOX2 MYBL2 DGAT1 MYL3 CBR1 SLC3A2 ITGA3 AMELY NRARP TMEM185A ITM2B USP7 SPRY1 PHEX TM6SF1 LYPD6 GCLM PPA1 PKD1L2 LALBA UBR2 PRDX2 MED13 HIP1
PUM1 DCHS2 FBN2 DNAJC2 BAZ2A UNC93A ERVW-1 MED28 PPP4C VRK3 TFPI DYNLT3 MKRN2 ZDBF2 CMTM7 SLC16A1 KLRC3 ARTN ATP7B AMELX PTTG3P PTMS LIPG PDE8B ZFAND3
MYO3A TRIM38 TTYH2 ATP12A ARAF IGFBP4 RAD23A AP3B2 NEIL3 PTPN22 KLK7 PIWIL3 VPS33B SDC1 NT5C PDPN SMAD9 SLC10A7 KAAG1 TRIAP1 PACRG ZFP91 ADGRE5 EGR3 SEC14L2
CASP7 ATF7IP2 SP100 CILK1 GJC1 HOXD12 CES5A KCNE1 CIZ1 PTPN11 TCEA1 TDRD9 GAD2 CLDN24 RFX3 TLN2 EFCAB6 ICAM2 LYVE1 TMSB10 SLC51A PLS1 HSDL2 MIP LEMD3
TMTC1 GATA1 DUSP6 CEP250 DBH AP5M1 MYO5A PRKACG KEL RAB3IP HNRNPK RORC CEP41 FSCN3 TACC3 CDON COX4I2 CHST8 NAGS STON1 CDH10 CH25H KATNB1 PARP2 GZMB
PPP2CB RAB27B RAD9A DCAF6 RBM8A DNASE2 CCNB2 ERBB3 ABI2 SLC22A20P TMEM132D PRSS36 OAZ2 PKD1P6 SLC1A2 HMG20A SYT15 NUP98 RPL10A CLEC18C ZSCAN12 BCKDHB MIR21 DDX5 FOXG1
PTCHD3 HNRNPU SH3RF2 ZNF284 TUBA3D COL6A6 SMOC2 TBC1D7 ASXL3 DEFA3 CLCA4 SERINC5 BDH2
